GO term: presynaptic membrane
Species: Canis lupus familiaris
Database: Gene Ontology annotations
Description: A specialized area of membrane of the axon terminal that faces the plasma membrane of the neuron or muscle fiber with which the axon terminal establishes a synaptic junction; many synaptic junctions exhibit structural presynaptic characteristics, such as conical, electron-dense internal protrusions, that distinguish it from the remainder of the axon plasma membrane.
Identifier: GO:0042734
Synonyms: pre-synaptic membrane; presynaptic plasma membrane
Parent terms: is a synaptic membrane; part of presynapse
Child terms with annotated genes: presynaptic active zone membrane (22); presynaptic endocytic zone membrane (3); extrinsic component of presynaptic membrane (6)
Aspect: cellular component
Evidence codes: IBA biological aspect of ancestor; IEA electronic annotation; ISS sequence or structural similarity

Genes annotated directly (8):
- CHRNA7 (cholinergic receptor nicotinic alpha 7 subunit): is active in, IBA; IEA
- DRD2 (dopamine receptor D2): is active in, IBA; IEA | located in, IEA
- EFNB1 (ephrin B1): is active in, IBA
- EFNB3 (ephrin B3): is active in, IBA; IEA
- GRIK3 (glutamate ionotropic receptor kainate type subunit 3): is active in, IBA
- GRIPAP1 (GRIP1 associated protein 1): is active in, IBA
- KCNA2 (potassium voltage-gated channel subfamily A member 2): located in, ISS; IEA
- KCTD8 (potassium channel tetramerization domain containing 8): is active in, IEA | located in, IEA

Genes annotated directly: located in, IEA (37):
CADM3, ADGRL1, CNTNAP4, ATP2B1, RIMS4, GRM7, PCDH8, SLC4A8, FMR1, LRFN3, MPP4, TENM2, ADCY8, PICK1, IL31RA, KCTD16, ZNRF2, KCTD12, NRXN2, PI4K2A, KCNC1, KCNC3, SYT7, KCNC4, CADPS2,
SLC6A2, NRXN1, UNC13B, RIMS3, GRIN2A, SLC5A7, SYAP1, NRXN3, A0A8I3P9Q7, GAD2, GRIK4, OTOF

Genes annotated directly: is active in, IBA | located in, IEA (9):
- GRIK5 (glutamate ionotropic receptor kainate type subunit 5)
- ADAM23 (ADAM metallopeptidase domain 23)
- IGSF21 (immunoglobin superfamily member 21)
- KCNC2 (potassium voltage-gated channel subfamily C member 2)
- UNC13A (unc-13 homolog A)
- GRIK2 (glutamate ionotropic receptor kainate type subunit 2)
- RIMS1 (regulating synaptic membrane exocytosis 1)
- UNC13C (unc-13 homolog C)
- RIMS2 (regulating synaptic membrane exocytosis 2)

Genes annotated directly: is active in, IEA (18):
- ANO2 (anoctamin 2)
- ATP2B2 (ATPase plasma membrane Ca2+ transporting 2)
- CADM1 (cell adhesion molecule 1)
- CHRNA4 (cholinergic receptor nicotinic alpha 4 subunit)
- CNTN6 (contactin 6)
- CTNNB1 (catenin beta 1)
- EPHA4 (EPH receptor A4)
- EPHB2 (EPH receptor B2)
- ERBB4 (erb-b2 receptor tyrosine kinase 4)
- FLRT2 (fibronectin leucine rich transmembrane protein 2)
- GLRA3 (glycine receptor alpha 3)
- GPR151 (G protein-coupled receptor 151)
- HTR1B (5-hydroxytryptamine receptor 1B)
- KCNJ3 (potassium inwardly rectifying channel subfamily J member 3)
- KCNJ9 (potassium inwardly rectifying channel subfamily J member 9)
- NAPEPLD (N-acyl phosphatidylethanolamine phospholipase D)
- PTPRS (protein tyrosine phosphatase receptor type S)
- RGS7BP (regulator of G protein signaling 7 binding protein)

Further genes annotated to more specific terms (22):
- C1QA (complement C1q A chain)
- C1QB (complement C1q B chain)
- C1QC (complement C1q C chain)
- CACNA1A (calcium voltage-gated channel subunit alpha1 A)
- CACNA1D (calcium voltage-gated channel subunit alpha1 D)
- CACNA2D3 (calcium voltage-gated channel auxiliary subunit alpha2delta 3)
- CDH2 (cadherin 2)
- CLTC (clathrin heavy chain)
- CPLX3 (complexin 3)
- CTNNA2 (catenin alpha 2)
- FZD3 (frizzled class receptor 3)
- HCN1 (hyperpolarization activated cyclic nucleotide gated potassium channel 1)
- ITGA3 (integrin subunit alpha 3)
- KCTD21 (potassium channel tetramerization domain containing 21)
- LPAR2 (lysophosphatidic acid receptor 2)
- NTNG2 (netrin G2)
- PICALM (phosphatidylinositol binding clathrin assembly protein)
- SNAP91 (synaptosome associated protein 91)
- STX11 (syntaxin 11)
- STX19 (syntaxin 19)
- STX1B (syntaxin 1B)
- STX2 (syntaxin 2)
